Organism: Homo sapiens
Source: Enrichr library Rummagene signatures
Set type: gene sets mined from supplementary tables of open-access papers
Resource: https://rummagene.com/

Labelled down (612):
SERPINI1, DIO1, FBRS, ARAF, ROBO1, FAM234B, MOSPD1, SERPINA11, PTPRD, MED13L, USP9Y, TERF2IP, DACH2, ARPC2, DTX1, THSD1, HSD17B14, CHMP4B, CUTC, POMC, SH2D3C, CASTOR3P, CDIPT, PELI2, CDK5R2,
CHD6, EFHB, RGS7BP, DNAH8, TFPI2, PHOSPHO1, STARD8, PPP1R1C, L3MBTL1, CCDC28A, KLHDC7A, PDE6B, SH3RF3, PREX2, NPHP1, SPSB1, SPRR2B, MTERF2, C5, UGT1A9, TNRC6C, ZNF444, CHST7, C6, KRT10,
ZNF383, RPH3A, LAMA5, LY6G6D, FGF14, GPR161, CLEC14A, CLEC4F, RTL8A, RNF10, CCS, AAK1, TSPAN31, MYT1, RNF212, OXR1, SLC43A2, PACS1, MFGE8, CCDC30, MSMP, ZNF462, IDS, ZFTA, RHOBTB2,
MBIP, RASL10B, SMAP1, LHX6, TET1, SYS1, CCDC91, USP11, LGSN, EDNRB, ZFHX3, SLIT1, ZNF366, FZD4, KCTD2, TRPM3, GIPC3, TPTE2, SLC6A2, PLVAP, NUMBL, TBC1D13, BBS10, GNB5, CLDN8,
TMSB4X, ARHGEF15, ITIH3, NLGN4Y, PRKD3, SALL1, WDFY2, SLC35F5, SEC14L1, XCL2, FKRP, CPA6, DIO2, HEXIM1, TCEAL9, TMEM98, POU3F3, CHN1, CXXC5, ICAM4, LRP3, RTL8C, NLGN4X, GNAS, PAF1,
PHF2, NRL, ARMC9, TNFRSF19, SLC47A2, TSNAXIP1, EPM2AIP1, MYOZ3, MFNG, ELMOD3, DET1, CHST12, MCFD2, GCLC, CARD6, SLFNL1, GRAPL, MED29, NEDD4, GAS2, GTSF1, SCN9A, ADD2, CCDC181, PPP1R13B,
H2AC4, CFAP210, H2AC8, LAMC1, HABP2, DIPK1B, ANXA9, TBXA2R, BRINP2, DEFB103A, OPRL1, PCYT1B, DLX1, KCNJ5, LENG1, PLEKHB1, RTL8B, SPRR2G, SCN4A, PLB1, SDK1, PEAR1, BMF, RAB11FIP2, NTN3,
STX1B, FBXW7, NKD1, FREM2, DYNLT3, SYNPR, ERICH3, FAM20B, PEDS1, MDP1, BTBD18, CNGB1, PHACTR4, DNAJB2, DYRK1B, KCNIP1, KCNH7, POLR2J2, NRSN2, SRL, MMRN2, ANKRD24, PLEKHH2, TSSC4, KIF19,
CLASP1, FGD5, PRICKLE1, IQSEC1, GC, SLCO4C1, MMD, CBLN3, PABIR3, TBC1D25, MPRIP, WDPCP, TPTE, PTCH1, PEA15, FABP3, PRND, GOLGA7B, ZNF541, JADE1, CSGALNACT1, KSR1, A1CF, DEFB103B, TFDP2,
NAT14, HGD, NEDD9, NAB2, FMOD, COLGALT2, HTR3A, PRG4, MB, RERE, XKR7, RBM38, CACHD1, MERTK, ZNF493, SLC6A12, UPK2, ZNF512B, TRPC6, DHH, TRAK2, DRC3, ASPRV1, TSPAN32, CX3CR1,
GYPE, SERPINE2, TFPT, UNC5C, COX4I2, MEGF8, SHISAL2A, DHRS9, TMEM175, MAN1A1, CDH4, SEMA3E, ACSS3, LRRTM2, ZNF606, FAM120C, LIN52, ATP6V0A4, LIMD2, SCPEP1, FUT1, APH1B, RGL2, SCAND1, SSBP3,
SYN2, GTF3C1, CCND3, WIPF2, HEY2, HIGD1B, RAPGEF4, FAM151A, MTMR12, IL23R, TTC7A, POLR2J3, ZNF446, ART4, ABCB4, NT5M, TGFBR2, CDC42EP4, OGDHL, TMEM200C, SPINK1, ZDHHC14, AP1M1, SRP14, SEPTIN4,
KREMEN1, TMEM130, NDUFC2, ZNF790, EEPD1, SWI5, UGT1A7, CYGB, TAB3, RIPOR2, DIPK2B, EFEMP1, TMEM185A, DEFB4B, USHBP1, FILIP1L, ALDH1A3, P2RX6, RGCC, RASGRF1, DKK4, CCDC170, SESN1, LRMDA, ZSWIM3,
RSPO3, CD5, MANBAL, VKORC1, IL1A, UGT1A8, ZNF503, WBP2NL, TRAPPC12, FSTL5, RIMS2, SIK2, GPCPD1, USP20, EDNRA, TRPA1, TMBIM4, HOXD8, ZSCAN12, KHDC1L, FAM162B, SORBS3, ARHGEF18, GYPA, DYNLRB1,
CDIN1, CC2D2B, NUMA1, CRISP2, ZNF428, LRRC55, DTNB, MAN2C1, KLK5, TLE3, CA3, SIX5, EHBP1, LRRIQ1, NIBAN3, PRDM6, PHLDA1, DSCAML1, ERBB4, LRRC4B, CD151, SPRR2A, CDH9, GPR179, MYL6B,
ERG, ZNF334, KEL, RCAN3, CDC26, KHDC1, TDRD1, BPIFB1, PHACTR2, LCA5, DPYSL5, SCGB1A1, ZNF775, COL4A3, KLK8, TBX2, ATOX1, TRAPPC6A, TEX2, RBMS1, MLH1, GLDC, MRTFB, DPEP3, SSTR2,
PBX2, IDUA, NDUFC2-KCTD14, SPRR2E, NUDT17, PRKCA, CREB5, HSPA12B, ADGRA2, GAB4, CYP20A1, CNTNAP4, A2M, THRA, SHLD1, HIPK2, INPP4B, FZD7, AIP, NELL2, RAB39B, ADGRF4, KIAA0825, SLC13A5, LRP1,
AK8, PLTP, SNAPC5, SLAIN1, DEGS1, MARCKS, PCSK5, ZNF704, SPRR2D, METTL22, TMEM163, TSPAN10, TMEM204, SOX18, TTYH2, RNF146, PPARGC1A, OSTM1, SPATC1L, RIIAD1, JARID2, WWOX, KRT80, TFE3, CPNE8,
GASK1A, PRR29, EXOC7, FITM2, LTN1, IGFBP2, GRAP, RASSF9, CASTOR2, HOXD4, HOXD3, BCAM, WNT10B, ANKRD40, ZNF600, HEG1, KLHL14, XKR6, LRRN2, DCX, AZGP1, DRC2, NSUN7, PTGER2, GDF11,
ABI2, ZNF362, SLC23A2, ST18, DEFB4A, CTNNA2, ISLR2, TMPRSS9, CETN2, NFE2L1, H1-10, KPNA7, PTGIR, TSPAN9, CDK5R1, ALB, STAB1, ORAI2, BCL11A, CD40, ADPRH, PTMS, CCDC81, POLR2J, KLHL5,
BICDL1, SV2B, SLC10A2, IL33R, TNRC6B, PLEKHA5, XCL1, DOCK11, GPAT2, DLGAP1, PNMT, NFATC2, FLRT2, PEDS1-UBE2V1, RHOBTB3, SHROOM4, B3GNT9, KLK9, SLC27A3, UGT1A10, APOH, HHAT, LINGO3, CHD3, ELMO1,
ZNF521, BFSP1, ERCC1, SHROOM2, THSD7B, BEND4, RTL1, DMWD, RFLNB, WNT2B, GABRA4, PACSIN2, CFI, PPT2, ERP27, BSN, FBXL12, CPNE4, ANO2, CCDC85B, SPRR2F, MOXD1, CEACAM19, GATM, SAXO6,
SAMD14, VTN, TBC1D9, PLD4, CARD11, SYTL2, TSPAN33, GRIK4, GAB2, ZBTB10, FSIP1, FYN, TSHZ2, SUSD3, PTP4A3, PXDC1, GYPB, HECTD4, CYP8B1, ACVRL1, SLC14A1, SLC47A1, CRTC1, AKT2, SEC31A,
UVRAG, SKIC3, BCAS3, DMAP1, ELN, MYO5A, ARMCX6, GTF2H5, ZNF346, TCF4, KIF3C, FTO, CSRNP3, CHMP4BP1, SERPINF1, UTY, AGBL3, TECPR1, RELL1, RARA, DNAI7, CNTNAP1, KRT40, DSTYK, RNF144B,
FAM216B, IL4R, COPS6, ECM2, EXOC3, PI4K2A, ZSCAN20, ADGRV1, TOGARAM1, SMIM29, OMG, VMA22

Gene list: PMC8660849-41598 2021 3027 MOESM13 ESM.xlsx-Down MSI excl-Supplementary Table 2 Differentially Expressed Genes In STAD Subtypes
Study: PMC8660849
